heme arginate
Homo sapiens, Harmonizome dataset CTD Gene-Chemical Interactions

Link: http://ctdbase.org/detail.go?type=chem&acc=C048849
Set type: chemical
Association: gene-chemical associations by manual literature curation
Measurement: association by literature curation

Genes (7):
- JUN (Jun proto-oncogene, AP-1 transcription factor subunit)
- EDN1 (endothelin 1)
- FECH (ferrochelatase)
- CCL2 (C-C motif chemokine ligand 2)
- ICAM1 (intercellular adhesion molecule 1)
- ADIPOQ (adiponectin, C1Q and collagen domain containing)
- NFKB2 (nuclear factor kappa B subunit 2)
